positive regulation of t cell mediated immunity
Homo sapiens, Harmonizome dataset GO Biological Process Annotations

Any process that activates or increases the frequency, rate, or extent of T cell mediated immunity. (Gene Ontology, GO_0002711)

Link: http://amigo.geneontology.org/amigo/term/GO:0002711
Set type: biological process
Association: gene-biological process associations from curated gene annotations
Measurement: association by literature curation

Genes (32):
ZBTB1, STX7, HFE, RSAD2, IL1B, MALT1, PRKCZ, AZGP1, TRAF6, NECTIN2, TRAF2, FOXP3, IL23R, TNFSF4, HLA-E, PVR, IL23A, FADD, SASH3, HLA-F, MR1, B2M, IL12B, XCL1, P2RX7,
HSPD1, IL12A, FZD5, IL12RB1, MAP3K7, ZP3, HLA-G
